# methylenetetrahydrofolate dehydrogenase (NAD+) activity

Organism: Schizosaccharomyces pombe
Source: Gene Ontology annotations
Aspect: molecular function
Evidence codes: IBA biological aspect of ancestor; IEA electronic annotation

Catalysis of the reaction: (6R)-5,10-methylene-5,6,7,8-tetrahydrofolate + NAD+ = (6R)-5,10-methenyltetrahydrofolate + NADH.

Genes annotated directly (1):
- mtd1 (methylenetetrahydrofolate reductase): enables, IEA; IBA

Identifier: GO:0004487
Parent terms: is a oxidoreductase activity, acting on the CH-NH group of donors, NAD or NADP as acceptor
